microRNA set: positive regulation of glycogen catabolic process (GO:0045819)
Species: Homo sapiens
Database: miEAA, GO Annotations indirect mature

microRNAs (23):
- hsa-miR-6742-3p
- hsa-miR-6852-5p
- hsa-miR-4668-5p
- hsa-miR-4649-3p
- hsa-miR-342-3p
- hsa-miR-138-5p
- hsa-miR-4284
- hsa-miR-7162-3p
- hsa-miR-632
- hsa-miR-127-5p
- hsa-miR-1228-3p
- hsa-miR-6716-5p
- hsa-miR-6783-3p
- hsa-miR-1343-3p
- hsa-miR-204-3p
- hsa-miR-3200-5p
- hsa-miR-6821-5p
- hsa-miR-939-3p
- hsa-miR-1276
- hsa-miR-3613-3p
- hsa-miR-615-3p
- hsa-miR-4311
- hsa-miR-4646-5p
